# hsa-miR-3200-3p

Organism: Homo sapiens
Source: Harmonizome dataset TargetScan Predicted Conserved microRNA Targets
Set type: microRNA
Association: target gene-microRNA associations predicted using conserved miRNA seed sequences
Measurement: association by computational motif search

Genes (87):
HMGCS1, NAMPT, RRAGA, MATN2, RSPO2, SLC35F1, FBN1, CCSAP, SP1, CSNK1G3, ZRANB2, ZNF655, CASZ1, PURA, NPNT, FBXO22, GALNT6, FBXO40, FZD3, CHD1, VPS37D, SLC39A10, PHF20, KMT2D, AKAP6,
ITGAV, SOCS6, PRICKLE2, FIGN, MEX3A, NSD2, CRACD, SLC23A3, TMEM170B, SSH2, LDLRAD4, HNRNPA3, ARHGEF3, NEURL1B, KCNQ4, OXTR, BSN, MYT1L, ATP13A3, PTGER4, PANX2, ZFAND5, WDR82, DYRK1A, KCNMA1,
BACE1, MAB21L2, GAB2, RBM3, SNAPC3, PDZD2, TMEM178B, RUNX1T1, ADRA2A, ZNF507, RIMS4, PNRC1, CCER1, MDGA1, MAP3K2, GDF11, TSHZ2, QKI, MAPK6, RHPN2, ACVR2A, TNFSF15, PPARGC1B, ANTXR2, TGFBR1,
MBNL2, SYNPO2, BHLHE41, ZFHX4, MARK2, PHF21A, TFCP2L1, TFRC, TRPS1, H6PD, IGF2BP1, YIPF6

Link: http://www.targetscan.org/cgi-bin/targetscan/vert_70/targetscan.cgi?mirg=hsa-miR-3200-3p
